zinc ion transmembrane transporter activity
Candida parapsilosis CDC317, Gene Ontology annotations

Enables the transfer of zinc (Zn) ions from one side of a membrane to the other.

Identifier: GO:0005385
Parent terms: is a transition metal ion transmembrane transporter activity
Child terms with annotated genes: high-affinity zinc transmembrane transporter activity (1)
Aspect: molecular function
Evidence codes: IEA electronic annotation

Genes annotated directly (3):
- CPAR2_806710 (uncharacterized protein): enables, IEA
- CPAR2_806720 (uncharacterized protein): enables, IEA
- ZRT2 (low-affinity Zn(2+) transporter): enables, IEA
